complete atrioventricular septal defect
Mus musculus (genes given as human orthologs), Harmonizome dataset MPO Gene-Phenotype Associations

A congenital heart defect characteizred by a specific combination of heart defects with a common atrioventricular valve, primum atrial septal defect and inlet ventricular septal defect. (Human Phenotype Ontology, HP_0001674)

Link: http://www.informatics.jax.org/searches/Phat.cgi?id=MP:0010413
Set type: phenotype
Association: gene-phenotype associations from phenotyping studies of knockout mice
Measurement: association by various assays depending on phenotype

Genes (22):
DNAH5, RXRA, ZFPM2, SRSF10, GDF1, PLXND1, LEFTY1, CFC1, CCN1, MEGF8, PDS5B, PCSK5, DYNC2H1, GATA4, SMARCA4, IFT25, TGFB2, CC2D2A, GPC3, LEFTY2, CPLANE1, IFT172
